rectum(WBbt:0005773)
Caenorhabditis elegans, WormEnrichr library Anatomic Associations WormBase 2018

Set type: genes associated with an anatomical structure

Genes (55):
- pha-4 (Defective pharyngeal development protein 4)
- alg-1 (Protein argonaute-1)
- ins-10 (INSulin related)
- ztf-6 (Zinc finger protein ztf-6)
- dnj-27 (DnaJ homolog subfamily C member 10;Thioredoxin domain-containing protein)
- ins-35 (INSulin related)
- cnnm-1 (Metal transporter cnnm-1)
- ins-8 (INSulin related)
- ifa-1 (Intermediate filament protein A;Intermediate filament protein ifa-1)
- che-14 (SSD domain-containing protein)
- dpy-22 (Mediator of RNA polymerase II transcription subunit 12)
- ztf-3 (C2H2-type domain-containing protein)
- xrn-1 (5'-3' exoribonuclease 1)
- ins-15 (INSulin related)
- ins-34 (INSulin related)
- vha-5 (V-type proton ATPase 116 kDa subunit a 2)
- ztf-2 (Zinc finger protein ztf-2)
- memo-1 (Protein MEMO1;Protein memo-1 homolog)
- rga-2 (Rho GTPase-activating protein 20)
- mnm-2 (Zinc finger protein mnm-2)
- lim-7 (LIM/homeobox protein lim-7)
- ins-1 (Insulin-like peptide INSL5)
- ins-5 (Putative insulin-like peptide beta-type 6)
- ZK899.2 (DUF7802 domain-containing protein)
- nhr-41 (Nuclear Hormone Receptor family;Nuclear hormone receptor E75;Nuclear receptor)
- akt-2 (Serine/threonine-protein kinase akt-2)
- pqn-57 (Prion-like-(Q/N-rich)-domain-bearing protein)
- vha-2 (V-type proton ATPase 16 kDa proteolipid subunit c 3)
- vha-1 (V-type proton ATPase 16 kDa proteolipid subunit c 1)
- ifb-1 (Intermediate filament protein ifb-1)
- nas-23 (Zinc metalloproteinase nas-23)
- ins-3 (putative insulin-like peptide beta-type 3)
- atf-6 (Transcription factor atf-6 homolog)
- cnnm-3 (Metal transporter cnnm-3)
- let-413 (PDZ domain-containing protein;Protein Scribble homolog let-413)
- ifa-4 (Intermediate filament protein ifa-4)
- aqp-8 (Aquaporin-9)
- ins-36 (INSulin related)
- mai-1 (ATPase inhibitor mai-1, mitochondrial)
- dmd-7 (DM domain-containing protein)
- ins-17 (Insulin-like peptide 17)
- lips-7 (LIPaSe related;Triacylglycerol lipase)
- sem-4 (Spalt-like protein sem-4)
- dmd-6 (DM domain-containing protein)
- ins-13 (INSulin related)
- ins-11 (B-chain-like peptide)
- alg-2 (Protein argonaute-1)
- mua-3 (Transmembrane cell adhesion receptor mua-3)
- ins-12 (INSulin related)
- ins-22 (putative insulin-like peptide alpha-type 2)
- ins-7 (Insulin-like peptide 7;putative insulin-like peptide beta-type 4)
- dve-1 (Homeobox protein dve-1)
- egl-26 (Egg-laying defective protein 26)
- vha-4 (V-type proton ATPase 21 kDa proteolipid subunit c'')
- pat-12 (Protein pat-12)
